Transcription factor: lin-35 (Retinoblastoma-like protein homolog lin-35)
Organism: Caenorhabditis elegans
Source: TFLink, small- and large-scale evidence

Targets (3139):
cdt-1 set-2 ivns-1 scc-2 lntl-1 nud-1 ugt-50 nhr-133 enri-1 ant-1.1 dhhc-2 bir-2 slrp-1 emb-4 set-21 drr-2 cfim-2 dnj-1 eif-3.J hmp-1 cul-1 mat-1 algn-14 ile-2 epc-1
rme-1 afmd-1 npp-6 cox-5A nono-1 mut-15 rpl-41.2 vps-51 atad-3 stn-2 ctr-9 sqv-1 daao-1 jtr-1 cfap-36 tbc-3 trpl-2 ugt-19 dnj-20 rpn-6.1 zip-2 wdr-48 lmtr-3 znfx-1 arx-3
abu-13 set-10 npp-1 spr-2 mif-3 pik-1 mrpl-53 cyn-3 epg-4 lin-28 tag-52 pqn-41 nhr-180 rpi-2 egg-4 rpl-36A fbxb-85 klp-15 cdc-48.2 rbpl-1 cdc-25.2 max-2 copb-2 fars-1 rbm-3.1
sft-4 adk-1 smg-2 tcab-1 vps-33.2 cars-1 mdt-8 hut-1 fbxa-74 polk-1 cls-2 spsb-1 tiar-2 tag-196 unc-59 apa-2 capg-2 lit-1 ubc-3 lem-2 rme-4 cash-1 cyp-13B1 hda-1 szy-20
daf-15 piit-1 let-99 mett-10 nhr-142 arx-2 comt-3 rga-8 teg-1 rad-54.L xbx-6 tasp-1 fbxa-63 cra-1 aps-1 hil-1 sdha-1 chk-1 ctns-1 oma-1 taap-1 mma-1 sumv-2 let-23 ech-6
mtm-9 nurf-1 pqn-39 srz-97 rtfo-1 gpap-1 comt-2 elo-1 mak-2 rbmx-2 sftb-1 rnf-121 rop-1 rnp-5 elb-1 slc-30A5 erl-1 skr-18 nlp-31 cec-5 rpsa-1 rde-12 egl-4 mnat-1 uggt-1
dhc-1 mdt-6 pch-2 mob-3 gcp-2.1 mrpl-38 sax-7 pars-2 eftu-2 swsn-1 sax-2 str-90 sms-3 lec-12 vig-1 cul-4 nhr-108 fbxa-11 fubl-3 crld-1 pfd-4 bath-41 slc-46A zipt-11 hmg-11
fip-1 cyn-4 pqn-68 cyn-10 abhd-3.2 scpl-4 gld-3 pho-11 clec-65 cnb-1 mboa-7 pak-2 syp-5 tin-9.1 btb-17 trcs-1 ddo-2 tomm-70 rad-8 alh-9 clec-49 trm-2A him-6 ndx-6 ncap-1
nxt-1 fnip-2 dus-2 fkb-6 npp-10 mom-1 ufd-3 lsy-2 paqr-2 ced-5 ceh-89 eor-1 wdr-5.1 nex-1 vps-28 pen-2 gst-24 fbxa-10 snap-1 emb-27 fut-2 ufd-2 fbxa-67 exoc-7 micu-1
ctg-1 dut-1 nath-10 ugt-11 mrps-21 cept-2 gcy-11 cyp-33E3 wrm-1 nog-1 sws-1 aha-1 ugt-16 nhr-69 trap-2 eif-3.H rpb-7 dhs-14 spr-1 tbb-2 eef-1B.1 snrp-27 ung-1 dif-1 ckc-1
pqn-54 stt-3 rpb-2 nhr-202 rpl-36 kin-1 abcf-2 pde-6 rad-23 srr-10 tag-342 hlh-11 pnn-1 pinn-1 idh-1 eif-2D prcc-1 ubc-21 aldo-2 pfkb-1.1 tns-1 bub-3 attf-3 idhb-1 hil-4
spcs-2 rfp-1 znf-207 eri-5 mrpl-49 rsu-1 bath-46 fipr-17 hinf-1 psf-2 tra-4 ppgn-1 ekl-7 psf-1 atg-16.1 wago-4 vnut-1 snpc-1.1 usip-1 dhs-25 hel-1 tbc-14 larp-5 spt-16 mec-17
ppm-1.G lin-29 srpa-72 mec-6 alh-6 tir-1 rps-13 wts-1 spl-1 mlc-3 krr-1 cyn-11 cic-1 rfip-2 pid-3 mai-1 rpl-10a sec-23 ubc-25 hsb-1 maoc-1 glb-14 uev-1 gna-1 apb-1
msra-1 fbxc-19 hmgr-1 mcp-1 clec-241 sqv-6 trxr-1 tat-4 ama-1 fbxb-88 cin-4 evl-14 str-176 ceh-74 clp-2 acox-1.1 ribo-1 uso-1 ins-35 pals-24 aqp-10 ire-1 pop-1 lgg-1 pie-1
cyk-4 ragc-1 cct-1 swsn-6 nhr-84 pfd-5 gcn-1 pho-14 pmt-1 cyp-37B1 snpc-3.4 attf-2 Y74C10AM.1 skr-3 gly-5 grsp-3 pfd-6 fbxa-77 mrpl-44 hmg-20 ufbp-1 vbh-1 unc-51 mrpl-12 rpn-13
nos-3 ttll-4 nhr-97 lido-13 aagr-2 ulp-2 ptp-2 imb-3 rde-4 mlk-1 hop-1 cul-3 erfa-3 hus-1 hpk-1 rol-3 ent-2 mes-3 oxy-5 attf-6 kbp-1 atp-5 ztf-8 pash-1 gei-6
erp-44.1 avr-14 sir-2.2 rer-1 apc-11 pes-5 dxbp-1 nhr-184 mif-1 ddx-17 sly-1 ccdc-47 soc-2 sel-10 npp-24 gei-4 mes-2 mex-5 ethe-1 rsp-5 srh-16 ulp-5 let-413 col-147 sar-1
gfi-3 fbxa-39 mcm-10 fubl-1 sgk-1 asd-2 nhl-2 clec-76 ufd-1 sqst-3 enpl-1 cchl-1 tag-124 zyg-8 egg-2 ugt-64 ugt-9 lpd-9 cav-1 try-3 fbxc-33 ppfr-2 lec-1 sip-1 ept-1
nars-1 nduf-7 ldh-1 cup-2 rab-18 hcp-1 cyp-33C9 eif-1.A affl-2 tfg-1 ogt-1 mus-101 csa-1 clu-1 actl-1 rbg-2 sup-35 nhr-206 pdhb-1 gtbp-1 dyf-2 etr-1 smg-1 let-711 btb-4
sod-2 cisd-3.2 mcm-7 mrpl-35 saps-1 ceh-83 nmgp-1 gfat-1 prpf-4 memb-1 cpz-2 pcaf-1 smr-1 aex-5 unc-23 app-1 fbxb-58 clec-87 srw-71 taf-8 dlat-1 parp-1 cts-1 bre-4 ztf-23
sbt-1 nhr-8 acl-2 mff-2 ari-1.4 cdc-7 snx-1 kars-1 mau-2 tom-1 mccc-1 nhl-3 sri-5 rps-27 ttr-41 dis-3 GluClX tmbi-4 acox-3 rde-2 hmg-1.1 asg-1 klp-11 mig-5 agt-2
symk-1 epg-6 hsp-6 lin-35 mdh-2 pdr-1 lrk-1 thoc-3 ltah-1.1 rab-1 pals-31 dnc-4 sco-1 fem-3 ctf-4 cpt-2 srh-17 abl-1 rod-1 set-9 mrpl-1 acy-1 npp-22 lin-45 xrn-2
vps-20 exos-3 rsp-2 rgs-1 dlst-1 pkd-2 fbxa-90 wip-1 syp-2 farl-11 spd-5 ets-4 rpb-11 ubq-1 npp-25 str-60 adt-2 osgl-1 kat-1 nhr-256 chaf-2 dscc-1 apm-3 cah-3 kin-14
syp-6 ppk-1 rfl-1 cey-4 acs-13 vps-22 gly-13 cdk-5 rps-4 scl-2 npp-2 msh-2 toc-1 his-41 atp-4 dpy-23 rpn-6.2 anmt-1 vha-13 tol-1 gst-12 pde-2 hcp-2 fbxa-60 syp-3
ntl-2.2 bbs-9 rps-19 hgap-1 ftn-1 paf-2 ran-5 atgp-1 smo-1 set-3 eat-16 denn-4 nhr-226 chmp-7 nhr-154 nape-2 nrd-1 aptf-2 nas-29 Y73E7A.6 dhs-9 num-1 cus-2 gpa-7 tmem-131
ttx-7 trap-1 fbxa-99 lpd-2 rom-5 metl-9 dnj-29 mbtr-1 sta-2 nhr-94 rps-12 pign-1 fbxb-101 gly-9 par-5 mppb-1 epg-7 glb-25 npp-18 lin-25 calm-1 dnj-26 nasp-1 hpr-9 twk-25
rft-2 mans-3 icln-1 tmed-4 alfa-1 npp-19 scav-3 istr-1 misc-1 ska-1 hsp-3 zip-1 bub-1 cacn-1 pde-12 nac-1 lsm-5 mob-1 dcn-1 mrpl-11 mdt-22 vwa-8 nhr-238 malt-1 mcm-6
msh-5 lem-4 cgp-1 daf-8 abcf-3 cct-8 rsf-1 sre-23 fbxa-59 pat-4 ajm-1 cmt-1 cct-6 ift-139 fahd-1 fpn-1.2 klp-19 unc-43 mrpl-45 unc-26 mis-12 rpn-11 unc-116 jmjd-4 gss-1
lys-7 arrd-7 tatn-1 icp-1 srv-4 clec-72 mrps-31 chst-1 spds-1 cfim-1 timm-23 sec-61.A natb-1 mrps-9 sri-38 fbxc-29 ppm-1.D cyb-1 eif-2Bdelta zig-7 pbs-3 arx-4 rde-3 cap-1 hpo-11
rps-8 cyp-33C8 nspd-7 rplp-0 epg-8 dnj-23 mars-1 ubc-7 abhd-12 igdb-1 bath-39 cyp-33A1 tpa-1 gcna-1 his-1 amph-1 pms-2 rpa-1 mec-10 gap-3 mog-4 rpl-26 pdi-2 gst-42 vha-14
rpl-17 vps-2 rpn-8 madf-2 lonp-1 far-4 wdr-60 gkow-1 rps-6 crn-1 csnk-1 cyn-12 snf-10 npp-8 fbxa-65 praf-3 nmad-1 skr-16 mig-22 lpd-7 gln-5 mrp-5 cpi-2 upp-1 spp-5
dpy-30 cyp-29A4 clec-104 mrps-34 his-72 gtf-2E2 vab-19 gst-38 dhs-11 uba-5 agxt-1 rbr-2 sqrd-1 srv-7 nhr-132 mage-1 nhr-232 clec-57 arid-1 arx-7 rfc-2 dnc-3 wdr-5.2 mcu-1 sam-4
sup-17 ztf-13 vha-12 unc-18 sdhd-1 dnj-19 tdo-2 frm-1 gcy-28 mcrs-1 sas-4 abcf-1 pas-6 cpg-1 acs-11 clec-89 cnep-1 sel-1 bgal-1 gpx-6 clec-143 aqp-9 tag-340 sql-1 sys-1
wrt-3 polh-1 ifg-1 selt-1.1 cec-6 cest-24 arf-6 unc-50 imb-2 pck-1 atp-2 txdc-9 ccf-1 hasp-1 rpl-38 hmg-12 eef-2 gcsh-2 dnj-9 daf-10 cpg-9 kap-1 nsun-5 nol-10 mel-26
nspa-9 dpy-26 cyp-13A12 ttm-1 lir-3 ned-8 thoc-5 col-2 rpl-18A imp-2 nhr-170 tkt-1 dnj-16 gyg-2 sucl-1 rps-7 tsfm-1 rnf-1 ify-1 arrd-22 elpc-4 patr-1 ccm-3 nhr-86 nst-1
nasp-2 dli-1 dpy-22 tos-1 mcm-2 mrpl-20 frg-1 ostd-1 miro-1 zhp-2 rpl-34 ric-19 ehs-1 ilkp-1 dlat-2 glb-18 cep-1 dhhc-4 rnh-2 mpst-3 hsp-90 iscu-1 rpl-23 letm-1 tac-1
tim-1 sart-3 pri-1 nhr-60 ceh-43 ric-8 aps-2 adr-1 nrde-4 nape-1 let-92 unc-76 hyls-1 ptp-1 natc-1 dad-1 dhs-2 nhr-178 chil-24 rmh-1 dph-2 rps-3A fau-1 abi-1 gba-1
eat-6 vpat-1 rpb-5 mel-46 mfap-1 rfc-4 rrsr-1 eif-3.D ran-3 nxf-1 sdc-3 nstp-8 maa-1 cogc-6 bmk-1 best-13 lsm-3 memb-2 rbc-1 rpl-14 tag-335 acl-8 rpl-28 stl-1 dpy-27
orc-5 nhr-21 rheb-1 cup-15 mam-2 ceh-93 msi-1 bcat-1 fbxb-69 nhr-135 rpl-5 nspe-8 lst-5 dhrs-4 gras-1 copd-1 dnj-11 psd-1 orc-1 wapl-1 ubr-5 cpr-4 vps-39 copg-1 acs-21
tbc-9 akap-17A cyp-29A2 mesp-1 dnj-22 acs-17 vdac-1 lin-53 tofu-7 gck-2 xdh-1 jmjd-1.2 snr-7 egli-1 set-16 eif-3.I rgs-5 rsp-1 mnk catp-1 sas-6 hpo-38 pqbp-1.1 atg-2 cyp-13A5
rabn-5 pcca-1 mei-2 usp-50 myrf-2 rbx-1 tost-1 eif-3.G bir-1 rha-1 smd-1 mpz-3 dlk-1 riok-2 dnj-12 mcd-1 sma-10 rga-2 miz-1 taf-10 yif-1 nhr-291 fbxa-13 kbrl-1 rps-28
ucr-2.1 hcp-6 duo-3 adh-1 nfm-1 rad-51 rpl-7A his-24 ints-3 ruvb-2 ric-7 ubl-5 snr-6 nmat-2 cuc-1 sym-4 lin-59 sqd-1 tag-294 rbm-5 cpsf-2 hecw-1 ugt-46 fbxa-9 ccz-1
rps-11 mrpl-34 smk-1 vps-24 vps-37 clh-5 gpd-1 metl-1 pgph-3 mut-16 nhr-16 cogc-2 car-1 rbm-25 pas-5 dot-1.1 rbg-3 asg-2 pkg-2 eif-3.E mab-20 slc-30A9 hsp-16.2 mask-1 klo-1
SRP54 trap-4 set-17 let-716 slc-25A37 pyp-1 rpl-3 tag-280 alh-8 clec-115 nop-1 sur-2 lin-42 col-101 mics-1 fli-1 sre-48 rpn-2 eef-1B.2 let-630 dcp-66 rpa-2 uba-1 ima-3 baf-1
tyms-1 tag-325 kin-29 acer-1 cye-1 pqn-87 rps-15A tag-266 ucr-2.2 nol-58 snpc-4 scav-2 sec-3 nrde-2 ech-5 ztf-3 rpl-7 zipt-1 cest-5.1 clec-78 cpr-6 ida-1 hmit-1.3 cct-4 ect-2
rpb-8 cyp-33C6 arp-1 cbd-1 lin-14 bath-42 mrp-3 stip-1 cdl-1 vha-16 hrpu-2 ceh-2 fbxa-176 zipt-2.3 lgc-47 nhr-104 emc-6 ttr-45 sfxn-1.2 prx-11 gmps-1 tag-77 ing-3 pph-5 pes-9
pmt-2 ubc-6 bud-31 isw-1 lact-9 urm-1 ptl-1 atp-1 zipt-9 csb-1 sre-18 cox-5B unc-70 hsp-60 ttc-4 arf-5 ptrn-1 clsp-1 pmk-2 vps-36 fzy-1 ppk-3 fkb-2 ced-10 ntl-2.1
fcho-1 mdt-19 lpd-6 cey-3 kcnl-4 cyp-43A1 rab-8 plpp-1.3 akt-2 sulp-8 stau-1 flap-1 unc-73 pix-1 ari-1.1 rme-6 cdgs-1 sqv-8 vgln-1 iffb-1 sri-33 hat-1 trpp-9 pcp-1 ephx-1
tfbm-1 fncm-1 mrp-2 pbs-7 dim-1 cit-1.1 lido-7 mrpl-15 tag-343 sec-15 pghm-1 acs-1 dbt-1 clp-4 gpc-2 pgam-5 vps-50 zyg-9 rrf-3 cnk-1 cox-14 mbk-2 kup-1 daf-22 phb-2
pole-1 deb-1 pmp-3 pbs-2 hrpa-1 zip-9 fbxc-36 pals-32 dnsn-1 nhr-79 imb-1 nola-3 gsp-2 cogc-4 pafo-1 atg-3 pbs-6 bcl-7 hgrs-1 fmo-2 figl-1 hst-6 ccnk-1 dhhc-7 rpl-29
srg-36 cdc-42 marb-1 tub-2 pan-1 snr-4 coq-1 sek-4 eri-12 ceh-39 capg-1 tcer-1 ttb-1 nhr-88 chup-1 nhr-58 chc-1 nas-6 taf-11.1 fan-1 let-49 ins-39 mrps-28 piga-1 exoc-8
sdc-1 mek-5 mdt-26 prk-2 tag-281 dnpp-1 ceh-92 cyp-13A2 sacm-1L oga-1 trm-1 iff-1 nstp-6 abhd-11.2 pas-3 pig-1 ldp-1 nra-2 csn-5 igdb-2 nhr-57 ctc-3 ran-1 algn-13 math-33
haf-6 pud-3 grsp-1 snpn-1 rec-1 apm-1 snf-6 did-2 lnp-1 set-26 srd-4 cec-8 cJTB-like otub-2 cdk-11.2 oac-14 pmp-1 top-2 anc-1 erh-1 elo-9 unc-16 rpl-39 cnt-1 pfd-3
ril-2 set-4 yars-2 spcs-1 zfp-1 lim-9 ret-1 fbxc-44 tmed-12 hpo-34 rpl-37A hira-1 nceh-1 dyf-3 fkb-7 eif-2Bepsilon nkcc-1 rpl-24 eor-2 pfs-2 fog-1 pigx-1 sqv-4 rnr-2 shc-1
tag-65 rpoa-1 inf-1 spo-11 rga-3 nkb-1 npp-20 tftc-1 oac-7 cyb-3 rpl-15 mrps-35 lin-5 nep-22 pro-3 tyr-3 xnd-1 swt-4 scc-1 scd-1 brp-1 twk-13 mmcm-1 copz-1 pgk-1
swd-2.2 nhr-156 cyp-13A8 cyk-7 sptf-3 twk-10 gpd-2 fars-3 cox-6A ugt-2 icd-1 lin-23 egrh-2 copa-1 fbxa-219 unc-80 yap-1 pab-1 ubxn-3 orc-3 tgt-1 cysl-3 faah-4 prmt-9 egl-30
bath-5 asah-2 hil-2 atg-16.2 mrps-17 xpo-1 tipn-1 clpf-1 calu-1 rad-54.L2 chp-1 fbxc-54 sftb-2 dct-16 mre-11 allo-1 acbp-1 lsy-12 wht-3 pcmd-1 arp-11 gcy-35 ccch-1 fipp-1 ets-6
ubq-2 bris-1 zoo-1 gpa-9 cids-1 fem-1 ife-3 ech-4 ddb-1 bpl-1 jhdm-1 lys-4 sin-3 rps-15 gfl-1 maea-1 tomm-40 cyn-7 dvc-1 hpo-35 gst-43 hpo-12 mig-38 ugt-13 srlf-36
skr-1 usp-48 hmg-6 msa-1 sru-26 pry-1 ztf-7 gst-5 asb-2 zig-1 lsm-4 elo-2 srd-44 ears-2 slc-36.2 paa-1 coh-4 madf-9 ifet-1 epg-2 nhr-49 unc-33 chd-1 snrp-40.1 lbp-9
pdi-1 rib-2 unc-49 ckb-1 air-2 unc-112 clec-218 nhx-5 nfyc-1 magu-1 coa-4 col-117 ced-11 aps-3 clp-8 ruvb-1 ugt-18 sdz-35 hyl-2 gst-19 ges-1 hmg-4 act-5 nhr-237 pas-1
hrpl-1 hrpr-1 tank-1 nsf-1 ftt-2 vps-33.1 mrck-1 eif-2beta nhr-203 hex-3 mtr-4 rpn-1 rab-3 dlc-1 xol-1 lron-8 riok-1 gmeb-1 iff-2 mob-4 ddx-15 C51G7.1 ergi-3 npp-9 sti-1
gbas-1 spp-18 lsm-7 coh-1 rab-14 rack-1 ctf-8 rpl-35 herc-1 aka-1 exo-3 cwc-15 prx-6 alh-10 sumv-1 unc-60 nstp-10 sor-3 eel-1 prx-19 srz-56 dld-1 gei-14 gst-7 agef-1
mrpl-39 coa-5 cdc-48.1 sdz-33 dcaf-1 perm-3 grld-1 nemp-1 lgc-20 coa-3 plc-2 twk-33 rpt-6 arrd-19 aco-2 hach-1 kel-3 ttr-37 cct-2 csn-1 spat-1 ave-1 xrep-4 dna-2 vha-18
mrpl-37 mib-1 larp-1 egg-5 phm-2 tre-1 zen-4 swp-1 rft-1 dhfr-1 dpy-18 dyf-1 toe-1 ddx-23 xbx-9 mrps-12 nhr-65 hpo-32 rps-2 kin-3 snb-1 ins-12 mes-4 mrpl-18 plc-4
lsm-1 spp-8 col-38 cyk-3 pigm-1 gln-6 thoc-7 lsy-22 pdhk-2 tiar-1 par-1 ikke-1 spas-1 pde-4 prp-19 hsp-110 cor-1 rpl-12 pals-22 dhs-28 cox-11 hpo-10 cdc-14 gst-13 sld-2
spe-46 sup-1 srh-89 rhy-1 syx-16 sri-39 snr-3 nfx-1 swsn-2.2 cogc-8 skn-1 nhr-92 san-1 ttc-37 ugt-63 daz-1 pus-1 gon-4 unc-36 rps-10 unc-14 efhd-1 dao-5 rpc-1 frpr-14
mac-1 manf-1 hrpk-1 bath-38 nhr-213 ucr-1 hint-3 nas-10 mnk-1 eif-3.B jun-1 dnj-27 mrpl-55 gsa-1 nmt-1 disl-2 dnj-8 exos-9 usp-5 aly-3 pelo-1 npp-12 gba-2 srpa-68 arf-1
try-5 npp-21 puf-5 zyg-11 exos-4.1 cox-16 calf-1 ccch-3 idh-2 map-1 xpa-1 sax-1 cgt-3 lin-49 rcor-1 unc-11 alh-4 hpo-2 sfxn-1.5 eif-2Bgamma rfth-1 rsa-2 nhr-31 hacd-1 cdk-1
sem-5 cest-4 his-71 nucb-1 alg-1 tbcd-1 npp-3 dnj-5 mdt-18 hpo-18 smc-4 vps-32.1 vps-26 hsr-9 smg-8 acl-6 tbg-1 gstk-2 lim-8 ntl-11 ife-4 ztf-9 bra-2 perm-1 cpna-3
flcn-1 nefr-1 tars-1 tmed-10 bre-5 dlhd-1 sftd-3 pif-1 eaf-1 dnj-14 hphd-1 rpl-11.1 gad-1 pri-2 syx-5 sec-16A.2 evl-18 chin-1 cup-14 ech-8 pfn-1 atg-4.1 msrp-3 uri-1 rbc-2
dog-1 rbm-12 mekk-3 aip-1 rpl-22 haf-7 cdc-73 tag-30 gcy-33 set-25 inx-22 rnp-2 gst-33 txt-5 klp-7 nra-4 tag-322 pas-7 kvs-3 vps-25 cyp-33C5 hlh-30 emb-1 epg-5 hyl-1
algn-10 dhs-3 snu-66 rad-50 ppfr-1 snt-2 calu-2 puf-11 sma-2 npr-30 coh-3 ahsa-1 ima-1 arl-8 his-35 tmed-3 tbc-1 gly-8 gly-7 gst-44 kin-10 eif-2gamma nhr-228 gopc-1 met-1
lis-1 ymel-1 gst-9 sec-16A.1 ada-2 popl-7 let-526 skr-17 rnp-6 pqn-53 fem-2 cyp-25A2 cpg-8 lep-2 acp-5 btb-9 let-418 fipr-22 fbxa-158 moag-4 mogs-1 dsh-1 mus-81 rsp-3 npp-7
dhhc-1 rpl-11.2 cls-3 arv-1 rpn-3 bath-36 rab-11.1 sna-2 spe-45 pcp-3 slc-36.4 ani-3 nhr-12 aex-4 srw-54 vha-15 rsa-1 kel-1 ipla-1 mrps-18B egg-1 spe-9 sru-48 gtsf-1 rsp-8
nduf-9 gex-3 gid-8 eif-6 cdr-4 adpr-1 polq-1 pals-2 uvs-1 rpn-12 ltd-1 clec-186 fbxa-137 hgap-2 lex-1 hip-1 lbp-4 rpl-30 imp-3 cest-10 maph-1.1 apc-2 immt-1 pqn-51 sgo-1
elt-1 slc-25A42 pqn-42 clec-53 slc-17.6 exos-7 gon-14 hxk-2 pdi-6 rpb-3 xnp-1 rbg-1 acs-7 gcn-2 hst-2 pept-2 rps-18 toe-2 vpr-1 taf-3 cnx-1 jph-1 swsn-4 mrps-7 cey-2
wdr-20 ril-1 tram-1 nhr-193 npp-16 tent-5 tbck-1 spe-17 fbxb-72 hcp-4 syf-1 dct-18 rpt-5 alg-2 ain-1 pyk-2 ubc-9 nap-1 zfp-3 cox-6B puf-12 xpb-1 lec-9 hpo-9 sop-2
srd-38 tat-3 mtch-1 pals-6 dhs-23 mzt-1 mrps-18C nhr-255 act-1 blos-4 rga-1 phf-14 haf-2 dhs-13 cebp-2 vab-1 pcf-11 pbs-4 row-1 moa-2 mcm-3 dcs-1 clec-140 phip-1 wdfy-3
lin-40 sptf-2 prom-1 gmn-1 rps-29 lsy-13 spg-7 cutl-23 tag-131 dpff-1 kap pbs-1 uaf-2 sec-24.1 swsn-3 spat-2 mpc-2 sop-3 ntl-4 gln-3 strl-1 ints-2 spd-2 sdhb-1 ipla-2
cav-2 mtx-1 cyp-33C4 lcmt-1 rbm-39 rps-3 rplp-1 scpl-3 sek-3 ostf-4 cey-1 nhr-59 itsn-1 tin-9.2 cdr-1 rpl-4 rpl-10L grp-1 cox-6C efr-3 otub-1 pab-2 mpz-5 prp-31 par-2
alh-5 rmh-2 C51G7.4 nuo-2 smcl-1 gst-22 sucl-2 lpd-3 fil-1 kcc-2 dnj-25 dnj-10 plpp-1.2 mec-12 metl-2 par-3 trpl-5 men-1 eef-1G lst-1 pqn-70 sid-5 ints-1 fbxa-138 kin-4
tbc-11 nit-1 lin-13 simr-1 aman-2 haf-3 let-70 lgc-52 vang-1 hgo-1 pygl-1 acdh-13 spd-1 pph-4.2 mrps-16 arx-5 brc-2 cpz-1 spr-4 mrpl-19 twf-2 ugt-12 atg-18 enol-1 hcf-1
gpb-2 mrps-18A vps-52 tbb-1 npp-5 rgef-1 wrb-1 nhr-190 rps-27A lip-1 mdt-1.2 ubxn-1 lmp-1 mdf-1 sptl-2 sna-1 nol-56 ero-1 nipi-3 ife-2 rpl-9 islo-1 ncl-1 rbm-7 rtcb-1
mrpl-16 crh-1 smu-2 zhit-1 fbxa-111 mtcu-2 scm-1 col-144 rbd-1 drh-3 flp-23 fbxa-35 fbxa-76 fbxa-66 fmo-5 npp-14 ekl-6 cdk-2 aipl-1 rps-21 pha-4 nfi-1 rsks-1 agl-1 nhr-48
tag-72 tlp-1 lst-6 vha-10 brd-1 nfya-1 txt-19 phf-10 apg-1 isp-1 ubr-4 lgg-2 srh-2 snu-23 tag-267 snt-4 dars-1 ppm-1.A fbxa-115 lir-2 dlg-1 skih-2 gst-28 ral-1 cln-3.3
hsp-1 shpk-1 atm-1 mce-1 rplp-2.2 rab-39 nhr-64 zip-5 golg-2 uggt-2 hcp-3 emb-5 dsh-2 gsr-1 mys-4 wee-1.3 teg-4 xbp-1 tofu-6 hil-7 faah-6 lin-9 daf-16 sup-46 lsm-6
mag-1 sec-61.G ubc-19 taf-4 old-1 lin-61 cisd-3.1 lmd-3 reps-1 ile-1 txbp-3 cyp-33C7 ndc-80 mev-1 rpia-1 rpl-8 ift-81 egl-45 kxd-1 spdl-1 drp-1 lmd-2 ubc-18 rpn-9 nipa-1
pqn-48 rpl-19 sas-5 prmt-1 his-4 ubql-1 hpo-8 act-2 ags-3 sym-3 his-11 ced-12 pho-9 fnta-1 cerk-1 dnj-28 taf-6.1 pept-1 gly-12 nhr-117 gex-2 sec-22 metr-1 hsp-4 ztf-18
bmy-1 plk-1 lev-9 rps-9 pap-1 rpl-18 ivph-3 egl-10 lin-12 gldc-1 dhs-21 nprt-1 rbm-28 lin-36 vrk-1 drh-1 cyb-2.2 asp-5 rde-1 suca-1 eef-1A.1 gst-30 maph-1.3 lea-1 mrpl-2
atf-4 zak-1 cdkr-3 saeg-1 seip-1 din-1 rpt-2 lurp-1 acs-2 col-166 tufm-1 tsn-1 acdh-11 mbd-2 set-6 hsd-2 daf-18 zmp-3 ubxn-6 mrrf-1 ppm-1.H tofu-1 fbxa-128 pges-2 lmn-1
lin-66 nhr-85 fbxa-145 alg-5 W01C8.5 cla-1 ndk-1 metl-6 cec-3 scyl-1 nrde-3 rbbp-5 ugt-22 klc-1 Y54G9A.7 pola-1 npp-13 vps-15 duo-1 panl-3 tsen-34 hmg-1.2 npp-23 rpl-27 ska-3
sue-1 mbf-1 stc-1 daf-3 spp-13 suf-1 elt-2 pld-1 gdh-1 ddx-19 inx-13 apt-9 dcap-2 fubl-2 mes-6 romo-1 glit-1 ift-43 glr-6 trpp-6 dnj-15 angl-1 lem-3 immp-1 pid-5
hst-1 vars-1 gbh-2 sut-1 ipla-7 kin-20 mrpl-9 dnc-2 tag-353 dhhc-11 klf-3 cdk-8 ugt-33 suox-1 egg-3 cyp-34A8 ekl-5 skpt-1 iars-1 hmit-1.1 hecd-1 aars-2 cyp-25A4 dohh-1 taf-6.2
sec-5 rae-1 czw-1 acs-12 cccp-1 acl-14 cyn-15 ceh-38 mdh-1 uba-2 exos-8 atx-2 ceh-99 fld-1 tlf-1 vrp-1 tmem-107 btbd-10 rbm-3.2 myrf-1 him-19 got-1.2 nhr-50 lgc-25 prp-4
tig-2 edc-4 cdc-37 spe-39 cpg-4 nhr-152 arle-14 kbp-4 str-253 puf-3 rnh-1.0 odr-4 aak-2 ints-11 lgg-3 meg-3 cebp-1 cgh-1 sars-1 ttr-59 cpn-3 ppm-2 pabp-2 ints-9 ints-8
sel-2 cyn-1 mrpl-47 sir-2.1 fbxa-85 ints-6 elp-1 plp-2 cdk-11.1 fbxc-23 rpl-35A che-10 pqn-80 dnj-7 btb-14 C51G7.5 gars-1 tax-6 ugt-5 vha-19 nhr-119 pccb-1 hil-3 plp-1 pptr-1
ace-4 let-721 wdr-5.3 act-3 vha-9 crh-2 nhr-177 ints-4 isy-1 clec-205 nstp-5 viln-1 cct-5 usp-14 dhhc-9 lig-4 nhr-122 nhr-182 let-607 klp-16 cdk-9 fbxa-55 psf-3 rpl-31 dcr-1
mdl-1 clec-150 pas-2 ubxn-2 gen-1 ucr-2.3 chat-1 pqn-59 fbxa-4 tag-51 dagl-2 madf-10 pptr-2 rsr-2 glh-2 nhr-66 pkc-3 chpf-1 rpt-4 unc-85 pdp-1 smc-5 rsr-1 bli-6 hda-11
tag-123 swsn-9 enu-3.3 nac-3 ippk-1 abtm-1 ostb-1 athp-1 zip-4 obr-4 pmp-2 nlp-4 dnj-13 rict-1 mlc-6 FKBP-2 lipl-5 smcr-8 pas-4 smgl-2 fbxa-48 pdl-1 mys-1 usp-39 peb-1
cpf-2 pqn-27 trr-1 dnc-1 erm-1 atg-13 mrps-15 dpl-1 nspc-17 pqn-21 prp-17 cyp-33E1 acox-1.6 mpc-1 cct-7 rab-19 daf-41 puf-6 gck-1 lido-15 madf-11 sma-9 rha-2 atg9 usp-46
ego-2 mrg-1 cee-1 piki-1 aldo-1 rbf-1 him-10 cit-1.2 nhr-201 utp-20 pqn-20 gei-8 elks-1 drap-1 sucg-1 nlp-10 ND2 abhd-5.1 rfc-1 rpom-1 bag-1 cyp-33C2 ent-6 mrps-23 ric-3
pisy-1 hum-2 rga-4 gpr-1 stn-1 inx-12 dcap-1 lid-1 cest-32 mpdu-1 hrpf-1 cox-7C mif-2 dhp-1 nduf-2.2 his-3 mog-5 mtm-5 aat-3 mtm-3 atf-6 daf-31 col-42 wdr-46 zipt-7.2
fbxa-43 grk-1 pcn-1 prp-8 mca-3 ptr-6 nol-14 srh-269 ocrl-1 fbxa-64 sgt-1 emr-1 amt-4 acbp-6 dpm-3 chs-1 fbp-1 txt-14 pck-2 kbp-5 cisd-1 ppk-2 toca-1 gcc-1 unc-45
ufc-1 nhr-32 vps-45 xpo-3 gpi-1 prp-6 aakg-4 sars-2 rcq-5 alh-12 mct-6 unk-1 cdf-1 aakg-5 nhr-13 nhr-121 exos-2 ivd-1 nhr-47 ess-2 cua-1 hpr-17 wah-1 hrpu-1 coa-7
twk-5 pals-14 cdk-12 ceh-20 nduf-6 tctn-1 mrps-25 rpb-10 cct-3 zyg-1 sep-1 clp-6 pigb-1 zipt-2.4 nhr-87 tgn-38 aly-2 srz-62 rskn-1 fntb-1 grsp-2 air-1 bath-43 lgc-11 let-391
cel-1 rom-4 snfc-5 metl-17 fbxa-141 fbxa-184 lron-10 ima-2 gcl-1 fbxb-64 tmed-1 mrpl-36 glrx-10 ints-5 lin-15B usp-33 nhr-78 sqv-3 pst-2 ooc-3 lr mrps-24 kgb-1 bcmo-2 pbrm-1
wdfy-2 rme-2 rpl-6 mob-2 nep-26 rab-7 pat-6 sfxn-5 mlc-5 glp-4 eif-1 vps-35 rps-24 ash-2 gst-27 apx-1 ckb-4 ptr-13 rde-8 col-71 pqn-71 ech-2 algn-6 clec-196 fust-1
htz-1 gop-1 rpac-19 jmjc-1 sdz-1 asd-1 pcm-1 tin-13 rec-8 bath-25 pdi-3 sel-9 nhr-99 nhx-8 wht-7 col-103 csc-1 ifbp-1 ife-5 tag-96 mai-2 mcm-5 nuaf-1 cnnm-2 ccar-1
rgr-1 cyn-8 aagr-3 col-157 fbxa-3 pifk-1B hsp-16.41 cku-80 ssb-1 dgat-2 rps-26 nyn-2 gpa-17 pdzd-8 mut-7 snx-3 lec-4 mrpl-28 scc-3 col-185 his-48 fbl-1 nuo-3 ssup-72 eif-2Bbeta
sma-5 strm-1 cyc-2.1 sec-31 snx-6 rpt-3 acaa-2 mtss-1 sel-5 ego-1 rab-5 bckd-1A gstk-1 asic-2 idhg-2 hmgs-1 acs-19 clec-126 tdp-1 idha-1 lst-2 gyf-1 ehbp-1 rpb-12 unc-103
pyr-1 usp-3 cab-1 smc-6 tbcb-1 vps-4 him-17 sta lev-11 lys-8 idhg-1 unc-61 acdh-3 nhr-183 ubc-22 ttc-7 znf-598 sph-1 tba-2 btf-1 egg-6 alh-1 phb-1 vha-8 mel-28
mboa-2 tric-1B.2 atfs-1 tufm-2 tba-1 tam-1 ncbp-1 vhp-1 cpsf-1 brc-1 rocf-1 dhs-1 nol-6 gob-1 rps-5 vps-60 mrs-2 set-1 mex-1 snr-5 eri-3 cyc-1 unc-94 ceclc-5 tomm-20
cup-5 cyp-37A1 tap-1 cki-2 tofu-5 nhr-56 rpt-1 lgl-1 sma-6 lsd-1 rpl-21 npr-23 spn-4 clpp-1 mix-1 aars-1 pqn-18 knl-1 suds-3 spk-1 let-858 kle-2 nhr-68 bre-2 him-1
ran-4 cpf-1 spc-1 fkb-1 snr-2 bet-2 pfd-1 plin-1 slc-25A46 wve-1 pro-1 rpn-5 fat-3 sdc-2 sec-61.B cnc-11 unc-132 cyp-33E2 ubh-4 crn-7 puf-9 cdr-6 prp-21 rmd-1 bet-1
tbc-20 bca-2 rps-14 smn-1 srh-170 fzo-1 smu-1 mpk-2 cbp-1 rbx-2 nhr-131 spe-48 ech-3 gcsh-1 amx-3 hda-6 rsp-7 sel-12 rpl-23A.2 eea-1 qars-1 chd-7 eif-3.C syf-2 smc-3
cyl-1 ddp-1 rskd-1 sut-2 srt-19 gut-2 rps-17 ssl-1 acin-1 col-8 mdf-2 ani-1 F45E12.5 grl-11 aspm-1 mrt-2 rrf-2 enu-3.1 lig-1 mrps-10 dhhc-14 phf-34 hpo-29 nhr-90 scav-6
arx-6 lin-54 frl-1 atl-1 maph-1.2 erfa-1 pvf-1 vha-1 ced-7 sorf-1 cept-1 gfm-1 rpn-7 nsun-1 eas-1 nlp-29 lin-46 marc-6 fdgt-1 dhhc-10 smgl-1 nhr-34 oaz-1 rme-8 sds-22
gld-2 act-4 fum-1 fbxa-79 rpb-4 mel-32 gst-20 pigk-1 fbxa-26 col-95 cpg-2 fbxc-14 fbxa-37 slc-36.3 fce-2 fkh-7 mafr-1 nubp-1 mlh-1 erd-2.2 cyp-13A1 rps-23 enu-3.2 hrde-4 paqr-1
wdr-23 rpl-32 frm-10 cdk-7 let-504 cpr-3 wwp-1 mlcd-1 srh-8 mrpl-17 nlp-24 abhd-5.2 egl-21 cids-2 nlt-1 aat-7 acdh-9 ztf-17 snpc-1.2 tres-1 nbet-1 tut-2 ubc-12 rde-10 srr-4
sas-7 fic-1 algn-5 plrg-1 ekl-4 lin-7 timm-17B.1 ugt-58 mrpl-23 ttm-5 duxl-1 dhs-8 dpf-3 attf-5 srz-42 cas-1 lst-4 taf-11.3 fbxa-31 ddi-1 cope-1 zwl-1 let-754 gpr-2 knl-2
mep-1 sup-36 afmd-2 klp-18 hrg-1 serp-1.2 pot-1 nhr-3 mrpl-13 coel-1 drr-1 hars-1 clic-1 trap-3 mlt-3 crt-1 atg-9 gpx-5 hrpf-2 git-1 suco-1 lin-38 rrp-1 mog-3 cdc-6
cpd-1 epn-1 ifd-1 saeg-2 slc-25A32 col-62 sod-4 sec-12 tpp-2 rfc-3 cox-10 cri-3 pir-1 rpb-6 his-2 serp-1.1 efl-1 nifk-1 cul-2 madf-6 madf-8 mpst-1 pcs-1 rsl-24D1 tsp-21
aakb-2 abce-1 unc-69 atp-3 nuo-1 mrpl-40 cap-2 rsd-3 gasr-8 rsp-6 akir-1 gbh-1 snx-13 pole-4 pcrg-1 ceh-100 rbm-42 rps-25 col-72 ncbp-2 chch-3 rpoa-2 ahcy-1 spe-6 snr-1
glo-4 dyn-1 chaf-1 bra-1 pph-4.1 rpoa-12 kbp-3 swt-1 dys-1 nlp-34 nhr-105 arrd-8 ggtb-1 fib-1 ger-1 icd-2 supr-1 mei-1 zfp-2 impt-1 sod-1 bath-40 moe-3 orc-4 rnp-8
sams-3 cec-4 sta-1 tsp-9 oatr-1 klp-17 cox-4 hxk-3 pos-1 fcd-2 nhr-101 spat-3 jkk-1 atf-7 xpo-2 unc-40 cdt-2 gas-1 rnr-1 nuo-6 umps-1 ksr-2 ifc-2 acl-7 mcm-4
com-1 spt-5 pals-27 knl-3 ppfr-4 srw-95 ekl-1 rpl-13 trpp-10 mrps-6 ugt-49 npp-15 rps-20 taf-12
